Organism: Homo sapiens
Source: TFLink, small- and large-scale evidence

Targets (2):
MYC, NFKB1

Transcription factor: SRSF1 (serine and arginine rich splicing factor 1)
